Organism: Homo sapiens
Source: miEAA, miRTarBase mature

microRNAs (65):
hsa-let-7c-5p, hsa-miR-124-3p, hsa-miR-126-5p, hsa-miR-16-5p, hsa-miR-1827, hsa-miR-1910-3p, hsa-miR-193b-3p, hsa-miR-197-3p, hsa-miR-214-3p, hsa-miR-26b-5p, hsa-miR-27b-3p, hsa-miR-29b-3p, hsa-miR-3187-3p, hsa-miR-32-5p, hsa-miR-3663-5p, hsa-miR-371a-5p, hsa-miR-371b-5p, hsa-miR-372-5p, hsa-miR-373-5p, hsa-miR-4256, hsa-miR-4303, hsa-miR-431-5p, hsa-miR-4435, hsa-miR-4455, hsa-miR-4635,
hsa-miR-4649-3p, hsa-miR-4701-5p, hsa-miR-4716-5p, hsa-miR-4750-3p, hsa-miR-4755-3p, hsa-miR-4762-3p, hsa-miR-4781-3p, hsa-miR-4795-3p, hsa-miR-511-5p, hsa-miR-548ac, hsa-miR-548ae-3p, hsa-miR-548ah-3p, hsa-miR-548aj-3p, hsa-miR-548am-3p, hsa-miR-548aq-3p, hsa-miR-548bb-3p, hsa-miR-548d-3p, hsa-miR-548h-3p, hsa-miR-548j-3p, hsa-miR-548l, hsa-miR-548n, hsa-miR-548s, hsa-miR-548x-3p, hsa-miR-548z, hsa-miR-567,
hsa-miR-574-5p, hsa-miR-588, hsa-miR-6131, hsa-miR-616-5p, hsa-miR-6511a-5p, hsa-miR-6755-3p, hsa-miR-6790-3p, hsa-miR-6821-3p, hsa-miR-6843-3p, hsa-miR-6848-3p, hsa-miR-6867-5p, hsa-miR-7162-3p, hsa-miR-9-5p, hsa-miR-92a-3p, hsa-miR-92b-3p

microRNA set: KIF1B
